Organism: Homo sapiens
Source: Enrichr library Rare Diseases AutoRIF Gene Lists
Set type: genes associated with a disease
Resource: https://amp.pharm.mssm.edu/geneshot/

Genes (13):
ID3, MTM1, DMPK, SCN4A, CIC, NAV1, MYC, CLCN1, SCN5A, CLC, DNA2, GH1, CFTR

Gene list: Myotonia congenita autosomal dominant
